# L-cysteine transmembrane transport

Organism: Xenopus tropicalis
Source: Gene Ontology annotations
Aspect: biological process
Evidence codes: IBA biological aspect of ancestor

The directed movement of L-cysteine across a membrane.

Genes annotated directly (1):
- mfsd12 (major facilitator superfamily domain containing 12): involved in, IBA

Identifier: GO:1903712
Parent terms: is a L-cysteine transport; is a L-alpha-amino acid transmembrane transport
